# ZNF625 (zinc finger protein 625)

Organism: Homo sapiens
Source: ChEA3 tissue library, pancreas
Content: genes co-expressed with the factor in samples of this tissue

Co-expressed genes (300):
RP11-255H23.2, ZNF100, ZNF418, ZNF93, ZNF876P, ZNF805, ZNF682, RO60, ZNF107, ZNF254, ZNF570, ZNF730, FBXL13, ZNF35, ZNF624, KCNIP4, AC063976.7, ZNF644, CCSAP, ZFAND4, RP11-1070B7.3, ZNF484, LRRC37A15P, KIAA0825, ATP8A2P2,
CFAP43, ZNF737, AC000367.1, ZNF732, ZNF208, PDIK1L, ZNF136, IL5RA, ZNF257, ZNF92, ARHGAP5, GDAP2, ZNF573, SBNO1, CTD-2561J22.2, ZBTB1, ZNF578, RP11-118E9.1, FZD3, TSPYL1, ZNF286B, GRM8, MYNN, GPLD1, ZNF813,
AGTPBP1, ZNF43, CCSER1, SNX27, MIER3, ANKRD45, ZNF268, ZNF98, ZNF112, SRMP2, SENP2, ZNF577, SPATA4, SAMD15, ZNF525, RP11-345I18.4, RP11-694O4.1, ZNF285, MDGA2, ZNF518B, ANKS1B, AC078899.3, ZNF614, KIAA1586, DCUN1D3,
CPEB1, HMGB3P14, AC092881.1, OTULIN, ZNF718, EPM2A, CTSLP2, ZBTB10, ZNF726, RLF, GAN, ZNF680P1, RP11-541G7.4, GS1-124K5.2, SPATA31G1, TMEM14EP, RP11-20E23.1, STAR, USP27X, RP11-114M5.1, BNIP3P8, EEF1A1P31, BCORP1, RHOXF2B, ZNF727,
PIAS2, RP11-160A9.3, RAB12, RP11-474L11.5, GU182357.5, COPS4, SPMIP2, TULP4, STRBP, CCDC148, AC002429.5, MRPS16P3, ZSCAN20, RP11-631M6.3, ZNF708, RPL5P14, RP11-561N12.2, DNAH12, CDR1, RP1-281E18.1, RP6-22P16.1, AC138517.6, ANKUB1, RP11-380N8.6, RP11-340I6.5,
CTC-360J11.6, TCP11L1, CASP3, PLD5, RP11-439I14.3, ZNF761, AKAP17BP, NBAS, TMPRSS11B, ZNF626, OFD1P8Y, RPL7AP10, ZNF736P1Y, ZNF678, MTND5P29, RP11-359H18.2, HACE1, ENO4, IGLVVI-22-1, IGKV3OR2-5, MEF2AP1, RANBP9, ELF2, GU182351.11, SPATA6,
ERBB4, ZNF595, NDUFAF4P2, LRRC9, ZNF652, RP11-484L7.1, ZNF519P3, RP11-529A4.9, OR8B7P, RP11-432M8.21, KRTAP22-1, ZNF849P, MTRNR2L4, ZSCAN29, REXO1L5P, ST13P3, OFD1P17, RBMY1KP, RPL31P53, ZNF733P, ZNF729, DR1, RP11-608O8.2, USP44, EYA1,
RP11-48L13.1, NAP1L1P2, IGLVI-38, ZNF420, AC073055.2, ZNF680, RP11-373F14.1, ADAMTS18, LARP1BP3, FAM76A, CTC-233O10.1, AC005176.1, ST13P5, ERVFRD-1, ARIH1, RP11-17E15.1, DNAJC19P3, RP11-39C10.1, RP11-44F14.4, HSP90AB7P, NDUFB4P7, GLUD2, AC011233.2, RP11-726G23.11, SHCBP1L,
ZBTB34, GSTA9P, RP11-613H2.2, RP11-417P24.1, RP11-593P24.4, XKRYP4, XKRYP5, ZNF91, VDAC1P8, IGLVVII-41-1, CTD-2538A21.1, ZNF723, UBTFL11, RP11-529A4.15, IGKV2-38, SUZ12P1, RP11-63N3.2, OR8U8, SLC60A2P1, TERB1, RPL35AP12, RP11-700E23.3, AP000457.2, TSPY18P, TSPY19P,
ZNF451, TEKT3, EIF2S2P5, RP11-768G3.1, AFG1L, IGHVIII-47-1, TMPPE, SP4, GNG5P1, DEFB130A, IGHVII-49-1, RP11-1236K1.1, KB-1582A10.2, REXO1L10P, RP1-321E8.4, SSX14P, IGKV2OR2-7, IGKV2OR2-7D, GTF2IRD2P1, RP11-154D9.1, RP11-109F19.1, STPG2, INTS6, RP3-380C13.2, DMGDH,
RP6-166C19.22, WIF1, RP11-21I4.4, DLGAP5P1, RP11-19P22.3, KRTAP3-4P, ST13P18, RP11-401E14.3, IGHVII-65-1, ANKRD42, DUX4L21, REXO1L11P, RAB9AP2, ANGEL2, RP11-362F19.2, PPIL6, YWHAZP3, HNRNPA1P23, RP11-101B14.4, CTD-2542C24.14, RP4-633H17.2, RP1-43O17.1, DSCR8, IGHVII-60-1, DEFB108C,
IGHVIII-26-1, LYPD4, ZNF492, KRTAP9-10P, ZNF124, USP9YP29, SDAD1P1, RP1-85D24.4, ST13P4, RP11-108F14.1, TUBBP10, HSP90B3P, ZNF676, HSFY6P, DTWD2, CH17-260O16.1, SHLD2P2, ZNF417, IGHVII-33-1, RAB9AP5, IGLV3-31, CTC-359D24.3, IGHV8-51-1, SYT14, IGHVIII-67-4
